# Axenfeld-Rieger syndrome

Organism: Homo sapiens
Source: DisGeNET, all sources
Class: Disease or Syndrome

Score 0.3 or more (3):
- PITX2 (paired like homeodomain 2)
- FOXC1 (forkhead box C1)
- COL4A1 (collagen type IV alpha 1 chain)

Score below 0.1, mostly text-mined (19):
- EGF (epidermal growth factor)
- PAX6 (paired box 6)
- DLX2 (distal-less homeobox 2)
- GJA1 (gap junction protein alpha 1)
- GLI2 (GLI family zinc finger 2)
- MYOC (myocilin)
- NFATC1 (nuclear factor of activated T cells 1)
- PAX2 (paired box 2)
- PLOD1 (procollagen-lysine,2-oxoglutarate 5-dioxygenase 1)
- PRKCA (protein kinase C alpha)
- PRKCB (protein kinase C beta)
- PTPN11 (protein tyrosine phosphatase non-receptor type 11)
- RIEG2 (Rieger syndrome 2)
- TGFA (transforming growth factor alpha)
- BARX2 (BARX homeobox 2)
- PRDM5 (PR/SET domain 5)
- PRRT2 (proline rich transmembrane protein 2)
- SH3PXD2B (SH3 and PX domains 2B)
- FOXO6 (forkhead box O6)

UMLS: C3495488
